# MP:0003293 rectal hemorrhage

Organism: Mus musculus
Source: Enrichr library MGI Mammalian Phenotype 2017
Set type: genes associated with a phenotype

Genes (10):
B3gnt6 Ffar2 Il2 Map3k8 Muc2 Myd88 Nlrp6 Runx1t1 Tlr2 Tlr4
